# type 1 melanocortin receptor binding (GO:0070996)

Organism: Mus musculus
Source: miEAA, GO Annotations indirect mature

microRNAs (4):
- mmu-miR-362-3p
- mmu-miR-466i-3p
- mmu-miR-329-3p
- mmu-miR-574-5p
